# LEP

Organism: Homo sapiens
Source: Harmonizome dataset Guide to Pharmacology Protein Ligands of Receptors
Set type: ligand (protein)
Association: receptor-ligand (protein) associations by expert curation
Measurement: association by literature curation

leptin. This gene encodes a protein that is secreted by white adipocytes, and which plays a major role in the regulation of body weight. This protein, which acts through the leptin receptor, functions as part of a signaling pathway that can inhibit food intake and/or regulate energy expenditure to maintain constancy of the adipose mass. This protein also has several endocrine functions, and is involved in the regulation of immune and inflammatory responses, hematopoiesis, angiogenesis and wound healing. Mutations in this gene and/or its regulatory regions cause severe obesity, and morbid obesity with hypogonadism. This gene has also been linked to type 2 diabetes mellitus development. [provided by RefSeq, Jul 2008] (NCBI Entrez Gene Database, 3952)

Genes (1):
- LEPR (leptin receptor)

Link: http://www.guidetopharmacology.org/GRAC/LigandDisplayForward?ligandId=3952
